# normal onset of meiosis I

Organism: Schizosaccharomyces pombe
Source: PomBase single-locus phenotype annotations

A cellular process phenotype in which the first meiotic nuclear division begins at the normal (i.e. indistinguishable from wild type) time relative to other cell cycle events.

Genes whose perturbation gives this phenotype (1):
- rec10 (meiotic recombination protein Rec10): rec10-216 (amino_acid_mutation, Not assayed or wild type, microscopy) PMID:28469148; rec10-109 (amino_acid_mutation, Not assayed or wild type, microscopy) PMID:28469148

Identifier: FYPO:0004995
Synonyms: normal onset of first meiotic nuclear division
Parent terms: is a normal meiotic cell cycle process
